Organism: Caenorhabditis elegans
Source: Alliance of Genome Resources curated wild-type expression

Genes expressed here (43):
- acr-15 (Acetylcholine receptor subunit alpha-type acr-15): (Nematoda Life Stage, in situ reporter) PMID:17081982
- ceh-100 (Homeobox domain-containing protein): (L4 larva Ce, expression assay) PMID:32814896
- ceh-18 (Homeobox protein ceh-18;POU domain protein): (L4 larva Ce, in situ reporter) PMID:32814896
- ceh-21 (Homeobox protein ceh-21): (L4 larva Ce, in situ reporter) PMID:32814896
- ceh-30 (Homeobox protein ceh-30): (L4 larva Ce, in situ reporter) PMID:32814896
- ceh-34 (Homeobox protein ceh-34): (L4 larva Ce, in situ reporter) PMID:32814896; (Nematoda Life Stage, in situ reporter) PMID:20713707
- ceh-38 (Homeobox protein ceh-38;One cut domain family member): (L4 larva Ce, in situ reporter) PMID:32814896
- ceh-39 (Homeobox protein ceh-39): (L4 larva Ce, in situ reporter) PMID:32814896
- ceh-41 (Homeobox domain-containing protein): (L4 larva Ce, in situ reporter) PMID:32814896
- ceh-44 (Homeobox protein cut-like ceh-44): (L4 larva Ce, expression assay) PMID:32814896
- ceh-48 (One cut domain family member): (L4 larva Ce, in situ reporter) PMID:32814896
- ceh-53 (Homeobox domain-containing protein): (L4 larva Ce, in situ reporter) PMID:32814896
- ceh-58 (Homeobox domain-containing protein): (L4 larva Ce, expression assay) PMID:32814896
- ceh-6 (Homeobox protein ceh-6): (L4 larva Ce, in situ reporter) PMID:32814896
- ceh-74 (Homeobox domain-containing protein): (L4 larva Ce, in situ reporter) PMID:32814896
- ceh-82 (Homeobox domain-containing protein): (L4 larva Ce, in situ reporter) PMID:32814896
- ceh-88 (Homeobox domain-containing protein): (L4 larva Ce, in situ reporter) PMID:32814896
- ceh-89 (Homeodomain-only protein): (L4 larva Ce, expression assay) PMID:32814896
- cysl-1 (Cysteine synthase 1): (Nematoda Life Stage, in situ reporter) PMID:22405203
- dbl-1 (Protein dbl-1): (Nematoda Life Stage, in situ reporter) PMID:9847238
- ddn-1 (Protein containing ALS2cr12 (ALS2CR12) signature): (Nematoda Life Stage, in situ reporter) PMID:29301909
- eat-20 (Abnormal pharyngeal pumping eat-20): (Nematoda Life Stage, in situ reporter) PMID:10655217
- eat-4 (Major facilitator superfamily (MFS) profile domain-containing protein;putative vesicular glutamate transporter eat-4): (Nematoda Life Stage, in situ reporter) PMID:24243022
- exc-7 (RRM domain-containing protein): (newly molted young adult hermaphrodite Ce, expression assay) PMID:32550450
- flp-13 (SPSAVPLIRF-amide): (Nematoda Life Stage, in situ reporter) PMID:17612406; (Nematoda Life Stage, in situ reporter) PMID:15236235
- flp-2 (SPREPIRF-amide): (Nematoda Life Stage, in situ reporter) PMID:15236235
- flp-4 (FMRF-Like Peptide): (Nematoda Life Stage, in situ reporter) PMID:15236235
- gpa-2 (Guanine nucleotide-binding protein alpha-2 subunit): (Nematoda Life Stage, in situ reporter) PMID:9055081
- gpla-1 (Bursicon): (Nematoda Life Stage, expression assay) PMID:35324425; (Nematoda Life Stage, in situ reporter) PMID:37409228
- ins-10 (INSulin related): (Nematoda Life Stage, in situ reporter) PMID:24806678
- irx-1 (Putative iroquois-class homeodomain protein irx-1): (L4 larva Ce, in situ reporter) PMID:32814896
- lin-11 (Protein lin-11): (L4 larva Ce, expression assay) PMID:32814896
- lin-41 (Protein lin-41): (Nematoda Life Stage, expression assay) PMID:35622497
- pnc-1 (nicotinamidase): (Nematoda Life Stage, in situ reporter) PMID:24753121
- ric-19 (Resistance to inhibitors of cholinesterase protein 19): (Nematoda Life Stage, in situ reporter) PMID:11029035
- rig-6 (Contactin rig-6): (Nematoda Life Stage, in situ reporter) PMID:23123963
- sng-1 (Synaptogyrin homolog 1): (Nematoda Life Stage, in situ reporter) PMID:21689733
- sqr-1 (G-protein coupled receptors family 1 profile domain-containing protein;Putative G-protein coupled receptor F59B2.13): (Nematoda Life Stage, RNA in situ) PMID:7581456
- tbx-2 (T-box protein 2): (Nematoda Life Stage, immunohistochemistry) PMID:14750151; (Nematoda Life Stage, in situ reporter) PMID:14750151
- unc-4 (Homeobox protein unc-4): (L4 larva Ce, expression assay) PMID:32814896; (Nematoda Life Stage, in situ reporter) PMID:7555714; 2 more
- unc-6 (Netrin unc-6): (Nematoda Life Stage, in situ reporter) PMID:8562088
- unc-7 (Innexin;Innexin unc-7): (Nematoda Life Stage, in situ reporter) PMID:26156999
- zag-1 (Zinc finger E-box-binding homeobox protein zag-1): (L4 larva Ce, in situ reporter) PMID:32814896

Structure: I5 neuron
Neuron class of one pharyngeal interneuron, posterior sensory.
Identifier: WBbt:0004740
Parent terms: is a pharyngeal interneuron; part of terminal bulb
